GO term: protein kinase complex
Species: Gallus gallus
Database: Gene Ontology annotations
Description: A protein complex which is capable of protein kinase activity.
Identifier: GO:1902911
Parent terms: is a transferase complex, transferring phosphorus-containing groups
Child terms with annotated genes: insulin receptor complex (3); nucleotide-activated protein kinase complex (7); Las1 complex (1); serine/threonine protein kinase complex (106)
Aspect: cellular component
Evidence codes: IEA electronic annotation

Genes annotated directly (2):
- IGF1R (insulin like growth factor 1 receptor): part of, IEA
- MAP3K5 (mitogen-activated protein kinase kinase kinase 5): part of, IEA

Further genes annotated to more specific terms (113):
- TBC1D5 (TBC1 domain family member 5)
- CCND3 (cyclin D3)
- CCNI2 (cyclin I family member 2)
- TAB2 (TGF-beta activated kinase 1/MAP3K7 binding protein 2)
- STRADA (STE20-related kinase adaptor alpha)
- CDK1 (cyclin dependent kinase 1)
- CDK8 (cyclin dependent kinase 8)
- PARD6A (par-6 partitioning defective 6 homolog alpha (C. elegans))
- CAB39 (calcium binding protein 39)
- TAB1 (TGF-beta activated kinase 1 (MAP3K7) binding protein 1)
- CDK7 (cyclin dependent kinase 7)
- A0A8V0ZRX3
- CKS2 (CDC28 protein kinase regulatory subunit 2)
- ATVR1 (serine/threonine-protein kinase receptor)
- CCNE1 (cyclin E1)
- CWF19L1 (CWF19-like 1, cell cycle control (S. pombe))
- LAS1L (LAS1 like, ribosome biogenesis factor)
- PHKG1 (phosphorylase kinase catalytic subunit gamma 1)
- INSR (insulin receptor)
- PCNA (proliferating cell nuclear antigen)
- ACVR1C (activin A receptor type 1C)
- IKBKG (inhibitor of nuclear factor kappa B kinase regulatory subunit gamma)
- PRKX (protein kinase cAMP-dependent catalytic subunit PRKX)
- CDK5R1 (cyclin dependent kinase 5 regulatory subunit 1)
- ACVR2B (activin A receptor type 2B)
- A0A8V0YXK2
- PRKAG2 (protein kinase AMP-activated non-catalytic subunit gamma 2)
- CCNK (cyclin K)
- CDK17 (cyclin dependent kinase 17)
- TGFBR2L (transforming growth factor beta receptor 2 like)
- CDKN1A (cyclin dependent kinase inhibitor 1A)
- CDK3 (cyclin dependent kinase 3)
- DBF4 (DBF4 zinc finger)
- CDK12 (cyclin dependent kinase 12)
- PRKDC (protein kinase, DNA-activated, catalytic polypeptide)
- XRCC5 (X-ray repair cross complementing 5)
- GTF2H3 (general transcription factor IIH subunit 3)
- BCCIP (BRCA2 and CDKN1A interacting protein)
- ACVR1B (activin A receptor type 1B)
- CDK19 (cyclin dependent kinase 19)
- GDPD1 (glycerophosphodiester phosphodiesterase domain containing 1)
- STK11 (serine/threonine kinase 11)
- PRKAR1B (protein kinase cAMP-dependent type I regulatory subunit beta)
- GTF2H5 (general transcription factor IIH subunit 5)
- CDK15 (cyclin dependent kinase 15)
- UVRAG (UV radiation resistance associated)
- CDK9 (cyclin dependent kinase 9)
- DAPK1 (death-associated protein kinase 1)
- PRKAR1A (protein kinase cAMP-dependent type I regulatory subunit alpha)
- TAB3 (TGF-beta activated kinase 1/MAP3K7 binding protein 3)
- CCNI (cyclin I)
- CCNA2 (cyclin A2)
- CCND2 (cyclin D2)
- PRKAG1 (protein kinase AMP-activated non-catalytic subunit gamma 1)
- CSNK2B (Casein kinase II subunit beta)
- CCNO (cyclin O)
- PHKB (phosphorylase kinase regulatory subunit beta)
- ACVR2A (activin A receptor type 2A)
- SESN2 (sestrin 2)
- C9orf72 (C9orf72-SMCR8 complex subunit homolog)
- GTF2H2 (general transcription factor IIH subunit 2)
- TGFBR2 (transforming growth factor beta receptor 2)
- CCNL1 (cyclin L1)
- ATG13 (autophagy related 13)
- CCNH (cyclin H)
- PRKAA2 (protein kinase AMP-activated catalytic subunit alpha 2)
- CCNJL (cyclin J-like)
- SMG1 (SMG1, nonsense mediated mRNA decay associated PI3K related kinase)
- CCNA1 (cyclin A1)
- ULK1 (unc-51 like autophagy activating kinase 1)
- RB1 (RB transcriptional corepressor 1)
- MNAT1 (MNAT1, CDK activating kinase assembly factor)
- PRKAB1 (protein kinase AMP-activated non-catalytic subunit beta 1)
- CCNC (cyclin C)
- ATG101 (autophagy related 101)
- CCND1 (cyclin D1)
- CHUK (component of inhibitor of nuclear factor kappa B kinase complex)
- CDK14 (cyclin dependent kinase 14)
- RB1CC1 (RB1 inducible coiled-coil 1)
- AMH (anti-Mullerian hormone)
- MED12 (mediator complex subunit 12)
- ERC1 (ELKS/RAB6-interacting/CAST family member 1)
- CNPPD1 (cyclin Pas1/PHO80 domain containing 1)
- INSRR (insulin receptor related receptor)
- CCNF (cyclin F)
- DBF4B (DBF4 zinc finger B)
- CDK2 (cyclin dependent kinase 2)
- CCNJ (cyclin J)
- PHKA2 (phosphorylase kinase regulatory subunit alpha 2)
- STRADB (STE20-related kinase adaptor beta)
- CDK6 (cyclin dependent kinase 6)
- CCNT1 (cyclin T1)
- CCNG1 (cyclin G1)
- CCNT2 (cyclin T2)
- CCNL2 (cyclin L2)
- CCNB3 (cyclin B3)
- A0A8V0X772
- PRKACB (protein kinase cAMP-activated catalytic subunit beta)
- SMCR8 (Smith-Magenis syndrome chromosome region, candidate 8)
- CCNB1 (cyclin B1)
- RAF1 (Raf-1 proto-oncogene, serine/threonine kinase)
- CSNK2A2 (casein kinase 2 alpha 2)
- ERCC3 (ERCC excision repair 3, TFIIH core complex helicase subunit)
- PRKCI (protein kinase C iota)
- PRKAR2A (protein kinase cAMP-dependent type II regulatory subunit alpha)
- PRKAR2B (protein kinase cAMP-dependent type II regulatory subunit beta)
- CSNK2A1 (casein kinase 2 alpha 1)
- CKS1B (CDC28 protein kinase regulatory subunit 1B)
- CDK5R2 (cyclin dependent kinase 5 regulatory subunit 2)
- GTF2H1 (general transcription factor IIH subunit 1)
- PHKA1 (phosphorylase kinase regulatory subunit alpha 1)
- CDK13 (cyclin dependent kinase 13)
- SNW1 (SNW domain containing 1)
